Organism: Homo sapiens
Source: Enrichr library Rare Diseases AutoRIF Gene Lists
Set type: genes associated with a disease
Resource: https://amp.pharm.mssm.edu/geneshot/

Genes (119):
- POLE (DNA polymerase epsilon, catalytic subunit)
- ANG (angiogenin)
- REN (renin)
- TG (thyroglobulin)
- MSN (moesin)
- MVP (major vault protein)
- HP (haptoglobin)
- SPARC (secreted protein acidic and cysteine rich)
- ASL (argininosuccinate lyase)
- MTOR (mechanistic target of rapamycin kinase)
- INHA (inhibin subunit alpha)
- CRP (C-reactive protein)
- TGFBR1 (transforming growth factor beta receptor 1)
- MPO (myeloperoxidase)
- TLR4 (toll like receptor 4)
- EGF (epidermal growth factor)
- UBC (ubiquitin C)
- TTPA (alpha tocopherol transfer protein)
- CD14 (CD14 molecule)
- CCS (copper chaperone for superoxide dismutase)
- FOXP3 (forkhead box P3)
- LARS1 (leucyl-tRNA synthetase 1)
- BCR (BCR activator of RhoGEF and GTPase)
- CCL5 (C-C motif chemokine ligand 5)
- AGTR2 (angiotensin II receptor type 2)
- SMAD2 (SMAD family member 2)
- POSTN (periostin)
- GAL (galanin and GMAP prepropeptide)
- IL17C (interleukin 17C)
- EGFR (epidermal growth factor receptor)
- CD40 (CD40 molecule)
- SCD (stearoyl-CoA desaturase)
- ADO (2-aminoethanethiol dioxygenase)
- SRI (sorcin)
- IDE (insulin degrading enzyme)
- VDR (vitamin D receptor)
- NMS (neuromedin S)
- LDLR (low density lipoprotein receptor)
- IL10 (interleukin 10)
- MMP8 (matrix metallopeptidase 8)
- CD68 (CD68 molecule)
- CAPS (calcyphosine)
- CFD (complement factor D)
- FBN1 (fibrillin 1)
- LHB (luteinizing hormone subunit beta)
- VWF (von Willebrand factor)
- TF (transferrin)
- MIF (macrophage migration inhibitory factor)
- VEGFA (vascular endothelial growth factor A)
- FAS (Fas cell surface death receptor)
- CD80 (CD80 molecule)
- CD34 (CD34 molecule)
- CD4 (CD4 molecule)
- GLA (galactosidase alpha)
- STAT3 (signal transducer and activator of transcription 3)
- COIL (coilin)
- ARC (activity regulated cytoskeleton associated protein)
- PAH (phenylalanine hydroxylase)
- NODAL (nodal growth differentiation factor)
- TGFBR2 (transforming growth factor beta receptor 2)
- TGFB1 (transforming growth factor beta 1)
- NOS2 (nitric oxide synthase 2)
- AVP (arginine vasopressin)
- KIT (KIT proto-oncogene, receptor tyrosine kinase)
- LOX (lysyl oxidase)
- ICAM1 (intercellular adhesion molecule 1)
- PCSK9 (proprotein convertase subtilisin/kexin type 9)
- CAST (calpastatin)
- STAR (steroidogenic acute regulatory protein)
- STS (steroid sulfatase)
- MAL (mal, T cell differentiation protein (MAL blood group))
- MSC (musculin)
- MVD (mevalonate diphosphate decarboxylase)
- IL18 (interleukin 18)
- PKD2 (polycystin 2, transient receptor potential cation channel)
- CAD (carbamoyl-phosphate synthetase 2, aspartate transcarbamylase, and dihydroorotase)
- KIN (Kin17 DNA and RNA binding protein)
- MMP13 (matrix metallopeptidase 13)
- TTR (transthyretin)
- AIDA (axin interactor, dorsalization associated)
- ACE (angiotensin I converting enzyme)
- TNF (tumor necrosis factor)
- PTX3 (pentraxin 3)
- LGALS3 (galectin 3)
- MOK (MOK protein kinase)
- AAAS (aladin WD repeat nucleoporin)
- MARCO (macrophage receptor with collagenous structure)
- GAN (gigaxonin)
- CA2 (carbonic anhydrase 2)
- ATM (ATM serine/threonine kinase)
- APOB (apolipoprotein B)
- SACS (sacsin molecular chaperone)
- VIP (vasoactive intestinal peptide)
- APOE (apolipoprotein E)
- CD28 (CD28 molecule)
- ADRB2 (adrenoceptor beta 2)
- MMP9 (matrix metallopeptidase 9)
- AGA (aspartylglucosaminidase)
- PIP (prolactin induced protein)
- BID (BH3 interacting domain death agonist)
- APC (APC regulator of Wnt signaling pathway)
- BAX (BCL2 associated X, apoptosis regulator)
- PTS (6-pyruvoyltetrahydropterin synthase)
- CHIA (chitinase acidic)
- CASP3 (caspase 3)
- FGR (FGR proto-oncogene, Src family tyrosine kinase)
- PGF (placental growth factor)
- MMP2 (matrix metallopeptidase 2)
- RHO (rhodopsin)
- SMAD3 (SMAD family member 3)
- CD36 (CD36 molecule (CD36 blood group))
- IL6 (interleukin 6)
- PTGS2 (prostaglandin-endoperoxide synthase 2)
- COL3A1 (collagen type III alpha 1 chain)
- CCL2 (C-C motif chemokine ligand 2)
- KY (kyphoscoliosis peptidase)
- BAD (BCL2 associated agonist of cell death)
- TIMP3 (TIMP metallopeptidase inhibitor 3)
- CD44 (CD44 molecule (IN blood group))

Set: Cardiac rupture
